# WP662 Amino Acid metabolism

Organism: Mus musculus
Source: miEAA, miRWalk Pathways mature

microRNAs (1):
mmu-miR-541-5p
